Organism: Homo sapiens
Source: TFLink, small-scale evidence

Targets (7):
- GZMB (granzyme B): inferred by curator [TRRUST]; PMID 9857074, 29087512
- SOX9 (SRY-box transcription factor 9): chromatin immunoprecipitation assay, electrophoretic mobility shift assay, inferred by curator [HTRI, TRRUST]; PMID 29087512, 22900683, 15908194
- THBS1 (thrombospondin 1): electrophoretic mobility shift assay [HTRI]; PMID 22900683, 18275041
- COL1A2 (collagen type I alpha 2 chain): inferred by curator [TRRUST]; PMID 29087512, 8910550
- APC (APC regulator of Wnt signaling pathway): inferred by curator [TRRUST]; PMID 29087512, 15087381
- COL11A1 (collagen type XI alpha 1 chain): chromatin immunoprecipitation assay, electrophoretic mobility shift assay, inferred by curator [HTRI, TRRUST]; PMID 29087512, 22900683, 12805369
- MLH1 (mutL homolog 1): chromatin immunoprecipitation assay, electrophoretic mobility shift assay, inferred by curator [GTRD, HTRI, TRRUST]; PMID 22900683, 11704838, 29087512, 27924024

Transcription factor: CEBPZ (CCAAT enhancer binding protein zeta)
